microRNA set: negative regulation of interleukin-6-mediated signaling pathway (GO:0070104)
Species: Homo sapiens
Database: miEAA, GO Annotations mature

microRNAs (8):
hsa-miR-125a-5p, hsa-miR-98-5p, hsa-miR-99a-5p, hsa-let-7a-5p, hsa-miR-125b-5p, hsa-miR-26a-5p, hsa-let-7c-5p, hsa-let-7e-5p
